Organism: Homo sapiens
Source: miEAA, miRTarBase mature

microRNAs (105):
hsa-let-7a-5p hsa-let-7b-5p hsa-let-7c-5p hsa-let-7d-5p hsa-let-7e-5p hsa-let-7f-5p hsa-let-7g-5p hsa-let-7i-5p hsa-miR-10a-5p hsa-miR-10b-5p hsa-miR-1227-3p hsa-miR-1262 hsa-miR-1285-3p hsa-miR-148a-5p hsa-miR-148b-3p hsa-miR-181a-5p hsa-miR-181b-5p hsa-miR-181c-5p hsa-miR-181d-5p hsa-miR-186-5p hsa-miR-191-3p hsa-miR-196a-3p hsa-miR-19a-3p hsa-miR-19b-3p hsa-miR-217-5p
hsa-miR-30a-5p hsa-miR-3136-5p hsa-miR-3163 hsa-miR-3174 hsa-miR-3187-5p hsa-miR-329-3p hsa-miR-340-5p hsa-miR-3529-3p hsa-miR-3613-3p hsa-miR-3613-5p hsa-miR-362-3p hsa-miR-3620-3p hsa-miR-3674 hsa-miR-371b-5p hsa-miR-373-5p hsa-miR-377-5p hsa-miR-3927-3p hsa-miR-4252 hsa-miR-4418 hsa-miR-4439 hsa-miR-4451 hsa-miR-4458 hsa-miR-4500 hsa-miR-4513 hsa-miR-4517
hsa-miR-4537 hsa-miR-455-3p hsa-miR-4662a-5p hsa-miR-4668-5p hsa-miR-4699-5p hsa-miR-4701-3p hsa-miR-4793-3p hsa-miR-508-5p hsa-miR-509-3-5p hsa-miR-509-5p hsa-miR-5189-5p hsa-miR-548ao-5p hsa-miR-548ax hsa-miR-548c-3p hsa-miR-551b-5p hsa-miR-556-5p hsa-miR-5584-3p hsa-miR-6073 hsa-miR-6086 hsa-miR-612 hsa-miR-616-5p hsa-miR-642a-3p hsa-miR-642b-3p hsa-miR-6499-3p hsa-miR-6507-5p
hsa-miR-6512-3p hsa-miR-6516-5p hsa-miR-661 hsa-miR-665 hsa-miR-6720-5p hsa-miR-6730-3p hsa-miR-6736-5p hsa-miR-6742-3p hsa-miR-6776-5p hsa-miR-6782-3p hsa-miR-6807-3p hsa-miR-6807-5p hsa-miR-6831-5p hsa-miR-6840-3p hsa-miR-6849-3p hsa-miR-6855-3p hsa-miR-6857-3p hsa-miR-6860 hsa-miR-766-3p hsa-miR-7703 hsa-miR-8066 hsa-miR-8485 hsa-miR-873-3p hsa-miR-888-3p hsa-miR-891b
hsa-miR-9-5p hsa-miR-921 hsa-miR-935 hsa-miR-939-3p hsa-miR-98-5p

microRNA set: MTX3
